# MyD88:Mal cascade initiated on plasma membrane

Organism: Homo sapiens
Source: Harmonizome dataset Reactome Pathways 2014
Set type: pathway

Genes (95):
AGER, APP, ATF1, ATF2, BTK, CD14, CD36, CDK1, CHUK, CREB1, DHX9, DUSP3, DUSP4, DUSP6, DUSP7, ECSIT, ELK1, FOS, HMGB1, IKBKB, IKBKG, IL6, IL6R, IL6ST, IRAK1,
IRAK2, IRAK3, IRAK4, JAK1, JAK2, JUN, LY96, MAP2K1, MAP2K2, MAP2K3, MAP2K4, MAP2K6, MAP2K7, MAP3K1, MAP3K7, MAPK1, MAPK10, MAPK11, MAPK14, MAPK3, MAPK7, MAPK8, MAPK9, MAPKAPK2, MAPKAPK3,
MEF2A, MEF2C, MYD88, NFKB1, NFKB2, NFKBIA, NFKBIB, NOD1, NOD2, PELI1, PELI2, PELI3, PPP2CA, PPP2CB, PPP2R1A, PPP2R1B, PPP2R5D, PTPN11, RELA, RIPK2, RPS27A, RPS6KA1, RPS6KA2, RPS6KA3, RPS6KA5,
S100A12, S100B, SAA1, SIGIRR, SOCS1, TAB1, TAB2, TAB3, TIRAP, TLR1, TLR2, TLR4, TLR6, TRAF6, TYK2, UBA52, UBB, UBC, UBE2N, UBE2V1

Link: http://www.reactome.org/PathwayBrowser/#/R-HSA-166058
